salicylic acid
Homo sapiens, DSigDB

Evidence: PubChem bioassay activity

Targets (2):
- CHRM1 (cholinergic receptor muscarinic 1)
- CHRM5 (cholinergic receptor muscarinic 5)
